# JNK/MAPK Signaling

Organism: Homo sapiens
Source: Enrichr library Elsevier Pathway Collection
Set type: genes taking part in a curated pathway
Resource: http://www.transgene.ru/disease-pathways/

Genes (36):
JUN, MAP3K11, MAP3K13, MAP3K2, SH3RF1, PAK2, MAPK8IP3, FOS, MAPK10, TRAF5, MAP3K5, MAP3K20, NFATC3, SMAD3, TRAF6, MAP3K1, PAK1, ELK1, RAC1, MAP3K4, MAP3K12, MAPK8IP2, HSF1, CDC42, TRAF2,
MAP3K3, MAPK8, MAP3K10, MAPK9, MAP3K7, TP53, DAXX, MAP4K1, MAPK8IP1, MAP2K4, MAP2K7
